microRNA set: PTRH2
Species: Homo sapiens
Database: miEAA, NPInter mature

microRNAs (12):
- hsa-miR-125a-3p
- hsa-miR-125b-1-3p
- hsa-miR-137-3p
- hsa-miR-193b-3p
- hsa-miR-194-5p
- hsa-miR-218-1-3p
- hsa-miR-29a-3p
- hsa-miR-29b-2-5p
- hsa-miR-29c-3p
- hsa-miR-379-3p
- hsa-miR-411-3p
- hsa-miR-4319
